Organism: Schizosaccharomyces pombe
Source: PomBase single-locus phenotype annotations

Genes whose perturbation gives this phenotype (2):
- cdr2 (serine/threonine protein kinase Cdr2): cdr2delta (deletion, microscopy) PMID:30639107
- rga4 (Rho-type GTPase-activating protein Rga4): rga4delta (deletion, microscopy) PMID:30639107

Phenotype: increased cell volume at division
A cell phenotype in which a cell divides with a greater volume than normal (i.e. compared to wild-type cells under the same conditions).
Identifier: FYPO:0008308
Parent terms: is a viable swollen vegetative cell
